# Nervous System Heredodegenerative Disorders

Organism: Rattus norvegicus
Source: Rat Genome Database disease ontology annotations
Further genes annotated only to more specific terms: 1214
Evidence codes: ISO sequence orthology

Inherited disorders characterized by progressive atrophy and dysfunction of anatomically or physiologically related neurologic systems.

Genes annotated directly (4):
- Cygb (cytoglobin): ISO from CTD PMID:16825958
- Ftl1 (ferritin light chain 1): ISO from CTD PMID:16825958
- Kif5a (kinesin family member 5A): ISO from ClinVar PMID:25741868
- Ngb (neuroglobin): ISO from CTD PMID:16825958

Identifier: DOID:9001196
Synonyms: Degenerative Disease, Nervous System, Hereditary; Degenerative Hereditary Disorders, Nervous System; Hereditary Neurodegenerative Disease; Hereditary Neurodegenerative Diseases; INHERITED NEURODEGENERATIVE DISORDER; Nervous System Degenerative Hereditary Diseases
Parent terms: is a neurodegenerative disease; is a genetic disease
Child terms with annotated genes: hereditary sensory and autonomic neuropathy (23); neuroacanthocytosis (3); familial encephalopathy with neuroserpin inclusion bodies (2); childhood spinal muscular atrophy (10); Kennedy's disease (2); spinal muscular atrophy with lower extremity predominant (4); mitochondrial DNA depletion syndrome 6 (1); Huntington's disease-like 2 (1); PCWH syndrome (2); neurogenic scapuloperoneal syndrome Kaeser type (1); Gilles de la Tourette syndrome (13); myotonic dystrophy type 1 (5); Huntington's disease (146); tuberous sclerosis (11); neuronal ceroid lipofuscinosis (76); myotonia congenita (3); motor peripheral neuropathy (437); Cockayne syndrome (11); Lafora disease (2); Unverricht-Lundborg syndrome (2); Canavan disease (5); pantothenate kinase-associated neurodegeneration (4); Gerstmann-Straussler-Scheinker syndrome (1); Alexander disease (1); neurofibromatosis (21); Wilson disease (45); Familial Partial Lipodystrophy Type 7 (1); Familial Amyloid Polyneuropathies (9); Progressive Psychomotor Deterioration (2); Spongiform Encephalopathy with Neuropsychiatric Features (1); Hereditary Optic Atrophies (64); X-Linked Intellectual Developmental Disorders (172); Huntington's Disease-Like Syndrome (1); Leukoencephalomyelopathy (1); Dystonia Musculorum Deformans (4); Hereditary Central Nervous System Demyelinating Diseases (55); primary cerebellar degeneration (338)
